Phenotype: mydriasis
Species: Mus musculus
Database: Mouse Genome Informatics, Mammalian Phenotype annotations of single-gene genotypes
Description: increased diameter of one or both central circular aperture of the iris through which light rays enter the eye
Identifier: MP:0002546
Synonyms: dilated pupil; dilated pupils; enlarged pupil; enlarged pupils; increased pupil size; large pupil
Parent terms: is a abnormal pupil morphology

Genes whose perturbation gives this phenotype (33):
- Emc8 (ER membrane protein complex subunit 8): Emc8<tm1b(EUCOMM)Hmgu>/Emc8<+>
- Phox2b (paired-like homeobox 2b): Phox2b<tm1Jbr>/Phox2b<+> PMID:15150159; Phox2b<Dilp1>/Phox2b<+> PMID:11929848
- Dilp3 (dilated pupils 3): Dilp3/Dilp3<+> PMID:11929848
- Nrg1 (neuregulin 1): Nrg1<m1Yzcm>/Nrg1<+> PMID:21949880; Nrg1<m1Yzcm>/Nrg1<m1Yzcm> PMID:21949880
- Hps6 (HPS6, biogenesis of lysosomal organelles complex 2 subunit 3): Hps6<em1(IMPC)Tcp>/Hps6<em1(IMPC)Tcp>
- Zfp329 (zinc finger protein 329): Zfp329<em1(IMPC)J>/Zfp329<em1(IMPC)J>
- Ncald (neurocalcin delta): Ncald<tm1.1(KOMP)Vlcg>/Ncald<tm1.1(KOMP)Vlcg>
- Catsperz (cation channel sperm associated auxiliary subunit zeta): Catsperz<tm1.1(KOMP)Vlcg>/Catsperz<tm1.1(KOMP)Vlcg>
- Dilp4 (dilated pupils 4): Dilp4/Dilp4<+> PMID:11929848
- Pedm83: Pedm83/Pedm83<+>
- Trpm1 (transient receptor potential cation channel, subfamily M, member 1): Trpm1<tm1b(KOMP)Wtsi>/Trpm1<tm1b(KOMP)Wtsi>
- Diaph3 (diaphanous related formin 3): Diaph3<tm1b(KOMP)Mbp>/Diaph3<+>
- Pdc (phosducin): Pdc<tm1Luhe>/Pdc<tm1Luhe> PMID:19959875
- Smoc1 (SPARC related modular calcium binding 1): Smoc1<tm1b(EUCOMM)Wtsi>/Smoc1<tm1b(EUCOMM)Wtsi>
- Bmp4 (bone morphogenetic protein 4): Bmp4<tm1Blh>/Bmp4<+> PMID:11722794
- Chrna3 (cholinergic receptor, nicotinic, alpha polypeptide 3): Chrna3<tm1Bay>/Chrna3<tm1Bay> PMID:10318955
- Chrm3 (cholinergic receptor, muscarinic 3, cardiac): Chrm3<tm1Mmt>/Chrm3<tm1Mmt> PMID:12486155; Chrm3<tm1Mmt>/Chrm3<tm1Mmt> PMID:10944224
- Fgf7 (fibroblast growth factor 7): Fgf7<tm1e.1(EUCOMM)Hmgu>/Fgf7<tm1e.1(EUCOMM)Hmgu>
- Foxc1 (forkhead box C1): Foxc1<ch>/Foxc1<+> PMID:10767326
- Aqp11 (aquaporin 11): Aqp11<tm1.1(KOMP)Vlcg>/Aqp11<+>
- Flna (filamin, alpha): Flna<Dilp2>/Flna<+> PMID:11929848
- Abhd17b (abhydrolase domain containing 17B): Abhd17b<em1(IMPC)J>/Abhd17b<em1(IMPC)J>
- Lgr4 (leucine-rich repeat-containing G protein-coupled receptor 4): Lgr4<Gt(LST020)Byg>/Lgr4<Gt(LST020)Byg> PMID:18424556
- Lpcat1 (lysophosphatidylcholine acyltransferase 1): Lpcat1<tm1b(EUCOMM)Hmgu>/Lpcat1<tm1b(EUCOMM)Hmgu>
- Jmjd1c (jumonji domain containing 1C): Jmjd1c<tm1a(EUCOMM)Wtsi>/Jmjd1c<+>
- Vopp1 (vesicular, overexpressed in cancer, prosurvival protein 1): Vopp1<em1(IMPC)J>/Vopp1<em1(IMPC)J>
- Dync1li1 (dynein cytoplasmic 1 light intermediate chain 1): Dync1li1<em1(IMPC)Tcp>/Dync1li1<em1(IMPC)Tcp>
- Pax6 (paired box 6): Pax6<tm1Gfs>/Pax6<tm1Gfs> PMID:11983873; Pax6<tm1Gfs>/Pax6<+> PMID:11983873
- Sdc4 (syndecan 4): Sdc4<tm2b(KOMP)Wtsi>/Sdc4<+>
- Ccdc191 (coiled-coil domain containing 191): Ccdc191<em1(IMPC)J>/Ccdc191<em1(IMPC)J>
- Mitf (melanogenesis associated transcription factor): Mitf<Mi-H>/Mitf<Rorp> PMID:11929848; Mitf<Rorp>/Mitf<Rorp> PMID:11929848
- Grm6 (glutamate receptor, metabotropic 6): Grm6<tm1b(EUCOMM)Wtsi>/Grm6<tm1b(EUCOMM)Wtsi>
- Fam163a (family with sequence similarity 163, member A): Fam163a<tm2b(KOMP)Wtsi>/Fam163a<tm2b(KOMP)Wtsi>
